Transcription factor: Ifih1 (interferon induced with helicase C domain 1)
Species: Mus musculus
Database: TFLink, small- and large-scale evidence

Targets (1):
Ifnb1
